TEDATIOXETINE
Homo sapiens, DGIdb

Targets (11):
- ADRA1A (adrenoceptor alpha 1A): inhibitor; ChEMBL, TdgClinicalTrial
- HTR2A (5-hydroxytryptamine receptor 2A): inhibitor; ChEMBL
- HTR2C (5-hydroxytryptamine receptor 2C): inhibitor; ChEMBL, TTD, TdgClinicalTrial
- HTR3A (5-hydroxytryptamine receptor 3A): inhibitor; ChEMBL, TTD, TdgClinicalTrial
- HTR3B (5-hydroxytryptamine receptor 3B): inhibitor; ChEMBL
- HTR3C (5-hydroxytryptamine receptor 3C): inhibitor; ChEMBL
- HTR3D (5-hydroxytryptamine receptor 3D): inhibitor; ChEMBL
- HTR3E (5-hydroxytryptamine receptor 3E): inhibitor; ChEMBL
- SLC6A2 (solute carrier family 6 member 2): inhibitor; ChEMBL, TdgClinicalTrial
- SLC6A3 (solute carrier family 6 member 3): inhibitor; ChEMBL, TdgClinicalTrial
- SLC6A4 (solute carrier family 6 member 4): inhibitor; ChEMBL, TdgClinicalTrial
